Carcinoma in situ of bladder
Homo sapiens, DisGeNET, all sources

UMLS: C0154091
Class: Neoplastic Process

Score 0.3 or more (15):
ATM, ERBB3, ERCC2, FANCC, FGFR3, MTOR, HRAS, MDM4, NOTCH1, NOTCH2, RB1, TSC1, KDM6A, STAG2, TBL1XR1

Score below 0.1, mostly text-mined (1):
- TP53 (tumor protein p53)
